# regulation of lens fiber cell differentiation

Organism: Rattus norvegicus
Source: Gene Ontology annotations
Aspect: biological process
Evidence codes: ISO sequence orthology

Any process that modulates the frequency, rate or extent of lens fiber cell differentiation.

Genes annotated directly (2):
- Cdkn1c (cyclin-dependent kinase inhibitor 1C): acts upstream of or within, ISO
- Cdkn1b (cyclin-dependent kinase inhibitor 1B): acts upstream of or within, ISO

Further genes annotated to more specific terms (8):
Fgf2, Foxe3, Spred1, Spred2, Spred3, Spry1, Spry2, Zeb2

Identifier: GO:1902746
Synonyms: regulation of lens fibre cell differentiation
Parent terms: is a regulation of epithelial cell differentiation
Regulates: regulates lens fiber cell differentiation
Child terms with annotated genes: negative regulation of lens fiber cell differentiation (6); positive regulation of lens fiber cell differentiation (2)
